Mirza coquereli: curated Gene Ontology annotations
Source: UniProt-GOA
Evidence codes: ISS sequence or structural similarity

NADH dehydrogenase (ubiquinone) activity (molecular function, GO:0008137)
- MT-ND4L (NADH-ubiquinone oxidoreductase chain 4L): enables, ISS

mitochondrial inner membrane (cellular component, GO:0005743)
- MT-CYB (Cytochrome b): located in, ISS
- MT-ND4L: located in, ISS

respiratory chain complex I (cellular component, GO:0045271)
- MT-ND4L: part of, ISS
